Gene list: integral component of mitochondrial inner membrane
Species: Homo sapiens
Database: Harmonizome dataset COMPARTMENTS Text-mining Protein Localization Evidence Scores
Description: The component of the mitochondrial inner membrane consisting of the gene products that have some part that penetrates at least one leaflet of the membrane bilayer. This component includes gene products that are buried in the bilayer with no exposure outside the bilayer. (Gene Ontology, GO_0031305)
Set type: cellular component
Association: protein-cellular component associations from automated text-mining of biomedical literature
Measurement: association by text-mining

Genes (31):
- AFG3L2 (AFG3 like matrix AAA peptidase subunit 2)
- SPG7 (SPG7 matrix AAA peptidase subunit, paraplegin)
- PARL (presenilin associated rhomboid like)
- OMA1 (OMA1 zinc metallopeptidase)
- NDUFAF3 (NADH:ubiquinone oxidoreductase complex assembly factor 3)
- NDUFAF4 (NADH:ubiquinone oxidoreductase complex assembly factor 4)
- NDUFAF6 (NADH:ubiquinone oxidoreductase complex assembly factor 6)
- NDUFAF5 (NADH:ubiquinone oxidoreductase complex assembly factor 5)
- YME1L1 (YME1 like 1 ATPase)
- NDUFAF2 (NADH:ubiquinone oxidoreductase complex assembly factor 2)
- STOML2 (stomatin like 2)
- RHBDL1 (rhomboid like 1)
- NDUFA9 (NADH:ubiquinone oxidoreductase subunit A9)
- COX10 (cytochrome c oxidase assembly factor heme A:farnesyltransferase COX10)
- NDUFS2 (NADH:ubiquinone oxidoreductase core subunit S2)
- OPA1 (OPA1 mitochondrial dynamin like GTPase)
- IMMT (inner membrane mitochondrial protein)
- NDUFS3 (NADH:ubiquinone oxidoreductase core subunit S3)
- ABCB6 (ATP binding cassette subfamily B member 6 (LAN blood group))
- CD74 (CD74 molecule)
- STOM (stomatin)
- SELENOS (selenoprotein S)
- LAP3 (leucine aminopeptidase 3)
- TIMM23 (translocase of inner mitochondrial membrane 23)
- HTRA2 (HtrA serine peptidase 2)
- ATP5PO (ATP synthase peripheral stalk subunit OSCP)
- PHB1 (prohibitin 1)
- TNS1 (tensin 1)
- THBD (thrombomodulin)
- PDYN (prodynorphin)
- HSPA4 (heat shock protein family A (Hsp70) member 4)
